Phenotype: delaminated enamel
Species: Mus musculus
Database: Mouse Genome Informatics, Mammalian Phenotype annotations of single-gene genotypes
Description: separation of the hard outer coating of the exposed portion of the tooth from the underlying hard tissue
Identifier: MP:0002648
Parent terms: is a abnormal enamel morphology

Genes whose perturbation gives this phenotype (2):
- Mmp20 (matrix metallopeptidase 20 (enamelysin)): Mmp20<tm1Jdb>/Mmp20<tm1Jdb> PMID:12393861
- Odaph (odontogenesis associated phosphoprotein): Odaph<tm1Cya>/Odaph<tm1Cya> PMID:33772937
